Organism: Homo sapiens
Source: Harmonizome
Chemical ligand-receptor interactions curated by experts

K-252a: CHRM1
  A organic heterooctacyclic compound that is a potent inhibitor of protein kinase C and is isolated from Nocardiopsis sp K-252a (Chemical Entities of Biological Interest Ontology, CHEBI_43616)
[3H]R214127: GRM1
UDP-glucose: GPR17, P2RY14
[3H]Ro154513: GABRA4, GABRA6
[D-Tyr6 Apa-4Cl11 Phe13 Nle14]bombesin-(6-14): BRS3
Thr10contulakin-G: NTSR1, NTSR2
[3H]vesamicol: SLC18A3
[Sar1 Ile8]Ang-II: AGTR1
[11C]SB207145: HTR4
[3H]cytisine: CHRNA2, CHRNA3, CHRNA4
[125I]exendin: GLP1R
galanin(2–29) (rat/mouse): GALR1, GALR2, GALR3
arecaidine propargyl ester: CHRM1, CHRM2, CHRM3, CHRM4
[3H]melatonin: MTNR1A, MTNR1B
d(CH2)5[Tyr(Me)2]AVP: AVPR1A, AVPR1B, AVPR2, OXTR
[3H]N-methyl-AZ10419369: HTR1B
[125I][Sar1]Ang-II: AGTR1
JNJ-26070109: CCKBR
[3H]iloprost: PTGIR
[D-Lys6]GnRH-II: GNRHR
desGlyNH2-d(CH2)5[Tyr(Me)2 Thr4 Orn8]OT: OXTR
ZK 756326: CCR8
[125I]S36057: MCHR1
[14C]TEA: SLC47A1, SLC47A2
[Ile5 Trp23]PTHrP-(2-36) (human): PTH1R, PTH2R
[3H]fMet-Leu-Phe: FPR1
[(3-Ph-Pr6) His7 D-Ala11 D-Pro13 ψ13-14) Phe14]bombesin-(6-14): GRPR
[125I]psalmotoxin 1: ASIC1
[125I](-)ICYP: ADRB1
[3H]GSK931145: SLC6A9

Collection: Guide to Pharmacology Chemical Ligands of Receptors
